Organism: Homo sapiens
Source: MSigDB 2026.2.Hs, GO biological process

Members (46):
- APC (APC regulator of Wnt signaling pathway)
- APC2 (APC regulator of Wnt signaling pathway 2)
- ARHGEF2 (Rho/Rac guanine nucleotide exchange factor 2)
- ATXN7 (ataxin 7)
- AURKB (aurora kinase B)
- BMERB1 (bMERB domain containing 1)
- CAMSAP2 (calmodulin regulated spectrin associated protein family member 2)
- CCSAP (centriole, cilia and spindle associated protein)
- CIB1 (calcium and integrin binding 1)
- CKAP2 (cytoskeleton associated protein 2)
- CKAP5 (cytoskeleton associated protein 5)
- CLASP1 (cytoplasmic linker associated protein 1)
- CLASP2 (cytoplasmic linker associated protein 2)
- FGF13 (fibroblast growth factor 13)
- GAS2L1 (growth arrest specific 2 like 1)
- GAS2L2 (growth arrest specific 2 like 2)
- HDAC6 (histone deacetylase 6)
- HDGFL3 (HDGF like 3)
- KATNB1 (katanin regulatory subunit B1)
- KIF18A (kinesin family member 18A)
- KIF18B (kinesin family member 18B)
- KIF19 (kinesin family member 19)
- KIF21A (kinesin family member 21A)
- KIF24 (kinesin family member 24)
- KIF2A (kinesin family member 2A)
- KIF2B (kinesin family member 2B)
- KIF2C (kinesin family member 2C)
- MAP1A (microtubule associated protein 1A)
- MAP1B (microtubule associated protein 1B)
- MAP1S (microtubule associated protein 1S)
- MID1IP1 (MID1 interacting protein 1)
- NAV3 (neuron navigator 3)
- NCKAP5 (NCK associated protein 5)
- NCKAP5L (NCK associated protein 5 like)
- SPAST (spastin)
- SPEF1 (sperm flagellar and cilia associated 1)
- STMN1 (stathmin 1)
- STMN2 (stathmin 2)
- STMN3 (stathmin 3)
- STMN4 (stathmin 4)
- STMND1 (stathmin domain containing 1)
- TAOK1 (TAO kinase 1)
- TPX2 (TPX2 microtubule nucleation factor)
- TRIM54 (tripartite motif containing 54)
- TRPV4 (transient receptor potential cation channel subfamily V member 4)
- TTBK2 (tau tubulin kinase 2)

Set: GOBP_MICROTUBULE_DEPOLYMERIZATION
microtubule depolymerization
Exact source: GO:0007019
